regulation of transcription by RNA polymerase III
Mus musculus, Gene Ontology annotations

Any process that modulates the frequency, rate or extent of transcription mediated by RNA ploymerase III.

Identifier: GO:0006359
Synonyms: regulation of transcription from Pol III promoter; regulation of transcription from RNA polymerase III promoter
Parent terms: is a regulation of DNA-templated transcription
Regulates: regulates transcription by RNA polymerase III
Child terms with annotated genes: negative regulation of transcription by RNA polymerase III (5); positive regulation of transcription by RNA polymerase III (22)
Aspect: biological process
Evidence codes: IEA electronic annotation; ISO sequence orthology; ISS sequence or structural similarity

Genes annotated directly (2):
- Brf2 (BRF2, RNA polymerase III transcription initiation factor 50kDa subunit): involved in, ISS; ISO
- Dhx36 (DEAH-box helicase 36): involved in, ISS; IEA; ISO

Further genes annotated to more specific terms (26):
- Foxa2 (forkhead box A2)
- Ercc6 (excision repair cross-complementing rodent repair deficiency, complementation group 6)
- Ell (elongation factor RNA polymerase II)
- Ddx21 (DExD box helicase 21)
- Myo1c (myosin IC)
- Mybbp1a (MYB binding protein (P160) 1a)
- Prdx5 (peroxiredoxin 5)
- Mtor (mechanistic target of rapamycin kinase)
- Ice1 (interactor of little elongation complex ELL subunit 1)
- Brf1 (BRF1, RNA polymerase III transcription initiation factor 90 kDa subunit)
- Rptor (regulatory associated protein of MTOR, complex 1)
- Setd5 (SET domain containing 5)
- Ice2 (interactor of little elongation complex ELL subunit 2)
- Ski (ski proto-oncogene)
- Baz1b (bromodomain adjacent to zinc finger domain, 1B)
- Nab2 (Ngfi-A binding protein 2)
- Ar (androgen receptor)
- Inhba (inhibin beta-A)
- Chd8 (chromodomain helicase DNA binding protein 8)
- Bdp1 (B double prime 1, subunit of RNA polymerase III transcription initiation factor IIIB)
- Tbp (TATA box binding protein)
- Maf1 (MAF1 homolog, negative regulator of RNA polymerase III)
- Dek (DEK proto-oncogene)
- Zc3h8 (zinc finger CCCH type containing 8)
- Sf3b1 (splicing factor 3b, subunit 1)
- Smarca5 (SNF2 related chromatin remodeling ATPase 5)
